hypogonadism
Mus musculus, Alliance of Genome Resources disease annotations

A gonadal disease that is characterized by diminished functional activity of the gonads.

Identifier: DOID:1924
Synonyms: hypergonadotropic hypogonadism
Parent terms: is a gonadal disease
Child terms with annotated genes: Borjeson-Forssman-Lehmann syndrome (1); Warburg micro syndrome (4); hypomyelinating leukodystrophy 7 (1); MEHMO syndrome (2); syndromic X-linked intellectual disability Cabezas type (1); X-linked intellectual disability-hypotonic facies syndrome-1 (1); hypogonadotropic hypogonadism (32); Boucher-Neuhauser syndrome (2); De Sanctis-Cacchione syndrome (1); Woodhouse-Sakati syndrome (1); gonadal dysgenesis (52); eunuchism (2); Martsolf Syndrome (1)
Evidence codes: IEA electronic annotation

Associated genes (10):
- Prop1 (paired like homeodomain factor 1): implicated via orthology, IEA based on PROP1 (Hsa)
- Star (steroidogenic acute regulatory protein): marker via orthology, IEA based on Star (Rno)
- Cyp11a1 (cytochrome P450, family 11, subfamily a, polypeptide 1): marker via orthology, IEA based on Cyp11a1 (Rno)
- Il6 (interleukin 6): marker via orthology, IEA based on IL6 (Hsa)
- Edn1 (endothelin 1): marker via orthology, IEA based on Edn1 (Rno)
- Lep (leptin): implicated via orthology, IEA based on Lep (Rno)
- Trp53 (transformation related protein 53): implicated via orthology, IEA based on Tp53 (Rno)
- Hsd3b1 (hydroxy-delta-5-steroid dehydrogenase, 3 beta- and steroid delta-isomerase 1): marker via orthology, IEA based on Hsd3b1 (Rno)
- Kiss1r (KISS1 receptor): implicated via orthology, IEA based on KISS1R (Hsa)
- Prkg1 (protein kinase, cGMP-dependent, type I): marker via orthology, IEA based on Prkg1 (Rno)

Further genes annotated to more specific terms (93):
- Akp3 (alkaline phosphatase 3, intestine, not Mn requiring)
- Akr1c12 (aldo-keto reductase family 1, member C12)
- Akr1c13 (aldo-keto reductase family 1, member C13)
- Akr1c14 (aldo-keto reductase family 1, member C14)
- Akr1c18 (aldo-keto reductase family 1, member C18)
- Akr1c19 (aldo-keto reductase family 1, member C19)
- Akr1c20 (aldo-keto reductase family 1, member C20)
- Akr1c21 (aldo-keto reductase family 1, member C21)
- Akr1c6 (aldo-keto reductase family 1, member C6)
- Akr1cl (aldo-keto reductase family 1, member C-like)
- Alk (anaplastic lymphoma kinase)
- Alpi (alkaline phosphatase, intestinal)
- Alpl (alkaline phosphatase, liver/bone/kidney)
- Alppl2 (alkaline phosphatase, placental-like 2)
- Atrx (ATRX, chromatin remodeler)
- Bmp15 (bone morphogenetic protein 15)
- Cbx2 (chromobox 2)
- Chd7 (chromodomain helicase DNA binding protein 7)
- Clpp (caseinolytic mitochondrial matrix peptidase proteolytic subunit)
- Cul4b (cullin 4B)
- Dap3 (death associated protein 3)
- Dcaf17 (DDB1 and CUL4 associated factor 17)
- Dhh (desert hedgehog)
- Dhx37 (DEAH-box helicase 37)
- Dlc1 (deleted in liver cancer 1)
- Dusp6 (dual specificity phosphatase 6)
- Eif2s3x (eukaryotic translation initiation factor 2, subunit 3, structural gene X-linked)
- Eif2s3y (eukaryotic translation initiation factor 2, subunit 3, structural gene Y-linked)
- Eral1 (Era like 12S mitochondrial rRNA chaperone 1)
- Ercc6 (excision repair cross-complementing rodent repair deficiency, complementation group 6)
- Esr2 (estrogen receptor 2 (beta))
- Fancl (Fanconi anemia, complementation group L)
- Fezf1 (Fez family zinc finger 1)
- Fgf17 (fibroblast growth factor 17)
- Fgf8 (fibroblast growth factor 8)
- Fgfr1 (fibroblast growth factor receptor 1)
- Flrt3 (fibronectin leucine rich transmembrane protein 3)
- Fshb (follicle stimulating hormone beta)
- Fshr (follicle stimulating hormone receptor)
- Gnrh1 (gonadotropin releasing hormone 1)
- Gnrhr (gonadotropin releasing hormone receptor)
- Hars1 (histidyl-tRNA synthetase 1)
- Hars2 (histidyl-tRNA synthetase 2)
- Hrob (homologous recombination factor with OB-fold)
- Hs6st1 (heparan sulfate 6-O-sulfotransferase 1)
- Hsd17b4 (hydroxysteroid (17-beta) dehydrogenase 4)
- Igf1 (insulin-like growth factor 1)
- Igfbp3 (insulin-like growth factor binding protein 3)
- Il17rd (interleukin 17 receptor D)
- Kiss1 (KiSS-1 metastasis-suppressor)
- Lars2 (leucyl-tRNA synthetase, mitochondrial)
- Lhb (luteinizing hormone beta)
- Lmna (lamin A)
- Map3k1 (mitogen-activated protein kinase kinase kinase 1)
- Mcm9 (minichromosome maintenance 9 homologous recombination repair factor)
- Mrps22 (mitochondrial ribosomal protein S22)
- Ndnf (neuron-derived neurotrophic factor)
- Nhlh2 (nescient helix loop helix 2)
- Nr0b1 (nuclear receptor subfamily 0, group B, member 1)
- Nr2f2 (nuclear receptor subfamily 2, group F, member 2)
- Nr5a1 (nuclear receptor subfamily 5, group A, member 1)
- Nsmf (NMDA receptor synaptonuclear signaling and neuronal migration factor)
- Nup107 (nucleoporin 107)
- Phf6 (PHD finger protein 6)
- Pnpla6 (patatin-like phospholipase domain containing 6)
- Pnpla7 (patatin-like phospholipase domain containing 7)
- Polr3a (polymerase (RNA) III (DNA directed) polypeptide A)
- Prok2 (prokineticin 2)
- Prokr2 (prokineticin receptor 2)
- Psmc3ip (proteasome (prosome, macropain) 26S subunit, ATPase 3, interacting protein)
- Rab18 (RAB18, member RAS oncogene family)
- Rab3gap1 (RAB3 GTPase activating protein subunit 1)
- Rab3gap2 (RAB3 GTPase activating protein subunit 2)
- Rnf216 (ring finger protein 216)
- Sema3a (sema domain, immunoglobulin domain (Ig), short basic domain, secreted, (semaphorin) 3A)
- Sohlh1 (spermatogenesis and oogenesis specific basic helix-loop-helix 1)
- Sox10 (SRY (sex determining region Y)-box 10)
- Sox9 (SRY (sex determining region Y)-box 9)
- Spidr (scaffolding protein involved in DNA repair)
- Spry4 (sprouty RTK signaling antagonist 4)
- Sry (sex determining region of Chr Y)
- Stard13 (StAR related lipid transfer domain containing 13)
- Stard8 (StAR related lipid transfer domain containing 8)
- Tac2 (tachykinin 2)
- Tacr3 (tachykinin receptor 3)
- Tbc1d20 (TBC1 domain family, member 20)
- Tcf12 (transcription factor 12)
- Tspyl1 (testis-specific protein, Y-encoded-like 1)
- Twnk (twinkle mtDNA helicase)
- Vdr (vitamin D (1,25-dihydroxyvitamin D3) receptor)
- Wdr11 (WD repeat domain 11)
- Zfpm2 (zinc finger protein, multitype 2)
- Zswim7 (zinc finger SWIM-type containing 7)
